Organism: Bos taurus
Source: Gene Ontology annotations
Aspect: molecular function
Evidence codes: IBA biological aspect of ancestor; IEA electronic annotation; ISS sequence or structural similarity

Genes annotated directly (1):
- MOCS1 (molybdenum cofactor synthesis 1): enables, IEA; ISS; IBA

GO term: GTP 3',8'-cyclase activity
Catalysis of the reaction: GTP=(8S)-3',8-cyclo-7,8-dihydroguanosine 5'-triphosphate.
Identifier: GO:0061798
Parent terms: is a carbon-carbon lyase activity
